Disease: spermatogenic failure 40
Species: Xenopus laevis
Database: Alliance of Genome Resources disease annotations
Description: A spermatogenic failure characterized by multiple morphologic abnormalities of the flagella resulting in severely reduced to absent sperm motility and abnormalities of the sperm head that has material basis in homozygous or compound heterozygous mutation in the CFAP65 gene on chromosome 2q35.
Identifier: DOID:0111918
Synonyms: CFAP65-RELATED CONDITION; SPGF40
Parent terms: is a autosomal recessive disease; is a spermatogenic failure
Evidence codes: IEA electronic annotation

Associated genes (1):
- cfap65.L (cilia and flagella associated protein 65 L homeolog): implicated via orthology, IEA based on CFAP65 (Hsa)
